Organism: Homo sapiens
Source: miEAA, miRPathDB GO Biological process mature

microRNAs (28):
hsa-miR-20a-5p, hsa-miR-331-3p, hsa-miR-6885-5p, hsa-miR-17-5p, hsa-miR-34a-5p, hsa-miR-7109-5p, hsa-miR-25-3p, hsa-miR-153-3p, hsa-miR-126-3p, hsa-miR-6795-5p, hsa-miR-181a-5p, hsa-miR-223-3p, hsa-miR-125b-5p, hsa-miR-6074, hsa-miR-181b-5p, hsa-miR-200c-3p, hsa-miR-365a-3p, hsa-miR-376c-3p, hsa-miR-21-5p, hsa-miR-125a-5p, hsa-miR-429, hsa-miR-451a, hsa-miR-328-5p, hsa-miR-22-3p, hsa-miR-199a-3p,
hsa-miR-200b-3p, hsa-miR-6887-5p, hsa-miR-708-5p

microRNA set: intrinsic apoptotic signaling pathway by p53 class mediator
